# lactate transmembrane transport

Organism: Sus scrofa
Source: Gene Ontology annotations
Aspect: biological process
Evidence codes: IEA electronic annotation

The process in which lactate is transported across a membrane. Lactate is 2-hydroxypropanoate, CH3-CHOH-COOH; L(+)-lactate is formed by anaerobic glycolysis in animal tissues, and DL-lactate is found in sour milk, molasses and certain fruit juices.

Genes annotated directly: involved in, IEA (4):
- SLC16A3 (solute carrier family 16 member 3)
- SLC16A7 (solute carrier family 16 member 7)
- SLC5A12 (solute carrier family 5 member 12)
- SLC5A8 (solute carrier family 5 member 8)

Further genes annotated to more specific terms (1):
LOC100156854

Identifier: GO:0035873
Synonyms: lactate membrane transport
Parent terms: is a lactate transport; is a carboxylic acid transmembrane transport
Child terms with annotated genes: plasma membrane lactate transport (2)
